# Halperin-Birk syndrome

Organism: Rattus norvegicus
Source: Alliance of Genome Resources disease annotations
Evidence codes: IEA electronic annotation

A syndrome characterized by structural brain defects, spastic quadriplegia with multiple contractures, profound developmental delay, seizures, dysmorphism, cataract, and optic nerve atrophy that has material basis in homozygous mutation in the SEC31A gene on chromosome 4q21.22.

Associated genes (2):
- Sec31b (SEC31 homolog B, COPII component): implicated via orthology, IEA based on Sec31 (Dme)
- Sec31a (SEC31 homolog A, COPII component): implicated via orthology, IEA based on SEC31A (Hsa), Sec31 (Dme)

Identifier: DOID:0070539
Synonyms: HLBKS; NEDSOSB; neurodevelopmental disorder with spastic quadriplegia, optic atrophy, seizures, and structural brain anomalies; SEC31A-RELATED CONDITION
Parent terms: is a autosomal recessive disease; is a spastic quadriplegic cerebral palsy; is a epilepsy; is a syndrome; is a optic atrophy; is a Neurodevelopmental Disorders
